Organism: Mus musculus
Source: miEAA, miRWalk GO mature

microRNAs (20):
- mmu-miR-301b-3p
- mmu-miR-758-3p
- mmu-miR-26a-5p
- mmu-miR-136-5p
- mmu-miR-362-5p
- mmu-miR-140-5p
- mmu-miR-149-5p
- mmu-let-7b-5p
- mmu-miR-15a-5p
- mmu-miR-181a-5p
- mmu-miR-425-5p
- mmu-miR-34b-5p
- mmu-miR-340-5p
- mmu-miR-24-3p
- mmu-miR-124-3p
- mmu-miR-19b-3p
- mmu-miR-7b-5p
- mmu-miR-297a-5p
- mmu-miR-541-5p
- mmu-miR-9-5p

microRNA set: GO0005249 voltage gated potassium channel activity
